Organism: Drosophila melanogaster
Source: Alliance of Genome Resources curated wild-type expression

Genes expressed here (1):
- NaCP60E (Na channel protein 60E): (adult stage, immunohistochemistry) PMID:12488978

Structure: metathoracic tibial trichoid sensillum
Any trichoid sensillum (FBbt:00005184) that is part of some metathoracic tibia (FBbt:00004709).
Identifier: FBbt:00004447
Synonyms: metathoracic tibial sensillum trichodeum
Parent terms: is a metathoracic leg sensillum; is a trichoid sensillum; part of metathoracic tibia
